8-oxo-dGDP phosphatase activity
Danio rerio, Gene Ontology annotations

Catalysis of the reaction 8-oxo-dGDP + H2O = 8-oxo-dGMP + phosphate.

Identifier: GO:0044715
Parent terms: is a nucleoside diphosphate phosphatase activity
Aspect: molecular function
Evidence codes: IBA biological aspect of ancestor; IEA electronic annotation; ISS sequence or structural similarity

Genes annotated directly (2):
- nudt15 (nudix (nucleoside diphosphate linked moiety X)-type motif 15): enables, IBA
- nudt18 (nudix (nucleoside diphosphate linked moiety X)-type motif 18): enables, ISS; IBA; IEA
